microRNA set: METTL14
Species: Homo sapiens
Database: miEAA, miRTarBase mature

microRNAs (81):
hsa-miR-7106-5p, hsa-miR-4254, hsa-miR-4269, hsa-miR-6769a-5p, hsa-miR-149-3p, hsa-miR-1343-3p, hsa-miR-887-5p, hsa-miR-1245a, hsa-miR-4308, hsa-miR-4284, hsa-miR-6783-3p, hsa-miR-4483, hsa-miR-6779-5p, hsa-miR-658, hsa-miR-6780a-5p, hsa-miR-6086, hsa-miR-4728-5p, hsa-miR-4742-5p, hsa-miR-4638-5p, hsa-miR-6791-3p, hsa-miR-30b-3p, hsa-miR-3689a-3p, hsa-miR-640, hsa-miR-4443, hsa-miR-3913-5p,
hsa-miR-4772-3p, hsa-miR-4692, hsa-miR-6741-3p, hsa-miR-3156-5p, hsa-miR-7161-3p, hsa-miR-6852-5p, hsa-miR-6745, hsa-miR-4514, hsa-miR-7107-5p, hsa-miR-6756-5p, hsa-miR-1234-3p, hsa-miR-3165, hsa-miR-30c-1-3p, hsa-miR-660-3p, hsa-miR-6513-5p, hsa-miR-1281, hsa-miR-1233-5p, hsa-miR-6799-5p, hsa-miR-939-3p, hsa-miR-4485-5p, hsa-miR-6821-3p, hsa-miR-6748-5p, hsa-miR-4279, hsa-miR-6715b-5p, hsa-miR-6742-3p,
hsa-miR-363-5p, hsa-miR-6516-5p, hsa-miR-6785-5p, hsa-miR-1273h-5p, hsa-miR-6788-5p, hsa-miR-23a-5p, hsa-miR-1307-3p, hsa-miR-25-5p, hsa-miR-1293, hsa-miR-6829-3p, hsa-miR-3689c, hsa-miR-450a-1-3p, hsa-miR-6513-3p, hsa-miR-6499-3p, hsa-miR-30c-2-3p, hsa-miR-6790-3p, hsa-miR-455-3p, hsa-miR-23b-5p, hsa-miR-650, hsa-miR-6890-3p, hsa-miR-3612, hsa-miR-6766-5p, hsa-miR-34c-3p, hsa-miR-6807-5p, hsa-miR-3122,
hsa-miR-6883-5p, hsa-miR-6769b-5p, hsa-miR-377-5p, hsa-miR-3689b-3p, hsa-miR-8079, hsa-miR-5571-5p
